# G-protein beta/gamma-subunit complex binding

Organism: Bos taurus
Source: Gene Ontology annotations
Aspect: molecular function
Evidence codes: IEA electronic annotation

Binding to a complex of G-protein beta/gamma subunits.

Genes annotated directly: enables, IEA (17):
GNAT1 GNAL GNA12 CETN2 GNA11 GNAI1 GNAI2 CETN4 GNAT2 GNA15 GNA14 GNA13 GNAQ GNAS GNAO1 CETN3 GNAT3

Identifier: GO:0031683
Parent terms: is a protein-containing complex binding
